Organism: Homo sapiens
Source: ChEA3 tissue library, muscle
Content: genes co-expressed with the factor in samples of this tissue

Co-expressed genes (300):
SLAIN1, PARP1, BCOR, SERBP1, ZIC2, FOXRED2, PDX1, ZIC5, NUP210, HOXD13, CCDC117, NKX2-8, SCML2, HMGN2, RBM11, MAGEB2, CRYGD, ZNF24, CKMT1B, RPRD1A, NKX2-4, KLRG2, LBR, KLHL23, BARHL2,
HNRNPA2B1, AMOT, YWHAE, RADX, SFTA3, MAP7D2, RP5-862P8.2, RP11-819M15.2, NMU, DHFR, DUSP9, FOXB1, EPB41, CASP2, HMG20A, SMC1A, IRS4, ANKRD34B, CKMT1A, SPDYC, NUCKS1, RNF138, RPS2, LMX1B, ALG6,
CAMKV, RP6-24A23.6, MNX1, NKX2-2, DMBX1, BEX5, RBM26, GPRASP2, CITED1, NUP62CL, KRT222, GPC4, RAB6D, BEND4, HMGN2P31, CALCB, RAP2C, UTF1, NKX2-1, FLT4, BARX2, AC007919.18, PHF10, PRDM13, PRPF8,
NUP133, RHBDL3, CD19, PAX9, ZIC3, GRID2IP, CRKL, PSPC1P2, GPR27, AD000091.3, PLAC1, CDC7, HMX2, EN2, GLB1L2, ARPIN, OCA2, CRYGFP, TRIM10, RBBP7, H2BW1, HMX1, IREB2, RRP1B, PHF8,
FAM199X, HOOK1, BCL7A, EMILIN3, CTCF, SEMA6A, ZBTB33, TP73, MAPK8IP2, SEPTIN3, RPS4X, HMGN2P6, RP11-599J14.2, ACVR2B, STOX1, HNRNPA1, ZNF204P, PM20D2, CA8, PLCH1, SPINK2, PARP2, BEX2, RP11-746P2.3, CARMIL3,
PPP1CC, NKX1-2, SLC18B1, RAVER2, CDC25A, EXO1, LARGE2, EEF1G, ARK2C, FAM184A, TUBB4A, DENND11, MZT1, SMOC1, GPBP1, RNF144A, TARBP1, TPD52, GATM, GTPBP3, HEY1, FOXC1, RFC5, TTYH2, ADAM22,
CA2, PALD1, SLC27A2, POLE, BLM, EDARADD, GLDC, SNX10, MMD2, SIMC1, DCP2, MTHFD1, MAP7, E2F2, SOX21, MYT1, TFAM, USP1, RFC3, ANGEL1, PROSER1, HOXA5, FANCI, SYCP2L, HMGN1P35,
APLNR, MCM4, MDC1, LSM14A, ABCB10, RBBP4, RPA1, CALCR, SYNGR4, GPS2P1, UPF3B, HNRNPA3, DCLRE1A, ZNF711, AC091654.7, NKRF, DUSP16, PAN2, ZCCHC12, FOXG1, HNRNPD, SRP9, RRM2P3, NUP205, GSTM3P1,
GLO1, AGK, CASC3, ZNF678, BTBD3, TADA1, HNRNPA1P26, ARHGAP19, ZNF768, RDM1, E2F6P4, CD34, PRXL2A, FANCD2, PCDH12, SMIM45, COCH, NEURL1B, RPA2, PRSS16, SIN3A, SP9, POLR2D, MSH2, PHACTR4,
RHOXF1P3, UBB, MTMR1, B4GALT6, HS6ST2, PTGES3, UBA2, SHISA8, H1-0, ADCYAP1R1, UGT3A1, WNT3A, CDX2, HIF3A, STRBP, CNOT6, CYP4F22, IGDCC4, SFMBT2, UCHL5, SOX7, EDA, BRD7, TUBBP5, MYBL2,
POGZ, AP000936.1, CDH5, ZNF703, VBP1, ADCY1, RFC2, GPR160, HOXD10, DMRT3, KREMEN1, PRELID1P1, PSIP1, DLX4, MSX2P1, RP11-889L3.4, ABHD3, RP11-196I18.3, KDM3B, GFI1, HSP90AA1, POU4F1, SYK, BCL6B, SPEN,
SCML1, MED14, HTATSF1, MCM3, QRFPR, TOMM20, OXGR1, ITM2A, MCM2, ZBTB10, DCAF12, NUP153, MAGEB18, RPL29, ESX1, CNOT1, DDX11, KLHL13, ANKRD46, OTUD4, RNPS1, FAM220CP, CSE1L, TMED4, TSPAN12

Transcription factor: DACH1 (dachshund family transcription factor 1)
